Organism: Drosophila melanogaster
Source: GTRD 18.06
Method: at least one ChIP-seq meta-cluster of the factor in the promoter, -1000 to +100 bp from the transcription start site

Bound genes (160):
Toll-6, twz, snoRNA:Psi18S-1275, CG32066, lobo, FBgn0004364, RpS6, tna, PEK, Atg4b, snoRNA:Or-aca2, rau, bys, CG43163, asRNA:CR45891, CG42613, Sin3A, Gpat4, dikar, CG13996, mth, Drsl6, Fas1, ro, bab2,
Fur1, msi, siz, CG1812, Magi, ph-p, Atet, CLIP-190, PAN3, lncRNA:CR45253, CG17681, CG16815, Dr, Rala, lncRNA:CR44060, spi, lncRNA:CR30055, Nup93-1, MtnA, sprt, pnt, veil, gol, lncRNA:CR44204, CG8003,
ph-d, ktub, CG42238, CG10283, comm, Indy, CG30015, blot, shn, Thor, peb, grnd, CG13775, nclb, CG16787, mir-13a, Best1, Tis11, scrib, Kr, CG6592, yki, mir-iab-4, T48, wgn,
bun, CG9406, Lrch, RapGAP1, sna, Meltrin, lncRNA:CR43431, Ten-a, SKIP, CG32486, CG8249, LanB2, alpha-Man-IIb, lncRNA:CR44667, lncRNA:CR45998, pnr, RhoGAP19D, dally, fz, plum, smash, dve, zfh2, knrl, TP53INP,
pod1, Ccdc114, lncRNA:CR33963, Mpc1, pdm2, aos, CG3430, Fili, mir-2c, insc, RpL30, GLaz, CG44838, sktl, lncRNA:CR45169, mir-13b-1, Prosap, MYPT-75D, snoRNA:Me28S-A2113, Tlk, Rack1, Uck, tun, insb, dx,
Ptp61F, TTLL4B, olf413, CG30089, robo2, Acbp1, Adhr, Six4, Spt-I, RpL7A, Pits, RpS2, glec, CR33222, mts, H2.0, RpS29, RNaseMRP:RNA, nw, Piezo, raskol, Socs36E, CG34290, pico, snoRNA:Psi28S-1180,
Hibch, Vps33B, ec, Clic, alpha-Catr, kst, nuf, lncRNA:CR44773, CG8500, sens-2

Factor: aop (anterior open)
